500 genes down-regulated by SARS-CoV-2 in human Calu3 cells at 4h from GSE148729 mock s1 polyA
Homo sapiens, Enrichr library COVID-19 Related Gene Sets 2021

Study: GSE148729
Set type: gene sets from coronavirus studies: infection signatures, host interactors and screen hits
Resource: https://maayanlab.cloud/covid19/

Genes (497):
AAMDC, ACAD10, ACAT2, ACE2, ACO2, ACOT1, ACTR2, ADAM10, ADAM28, ADAM9, ADGRF1, ADI1, ADK, AGR2, AGT, AIG1, AIP, AKR1B1, AKR1B10, AKR1C3, ALCAM, ALDH1A3, ALDH2, ANKRD22, ANLN,
ANP32A, ANXA1, ANXA2, AP1S1, APIP, APLP2, APOBEC3B, AQP1, ARF4, ARL1, ARL2, ARL6IP5, ASAH1, ASF1B, ASS1, ATP13A4, ATP6V0E1, ATP6V1C1, ATP6V1D, ATP6V1E1, ATXN7L1, B2M, BAAT, BCAS2, BCHE,
BCL2L2-PABPN1, BCL6, BDH2, BEX3, BLVRB, BTF3, CACYBP, CADM1, CALM1, CALM2, CALR, CALU, CANX, CAPG, CAPS, CCDC125, CCDC167, CCNG1, CD24, CD59, CD63, CD74, CDC123, CDC25C, CDCA8,
CDK1, CENPA, CENPN, CETN2, CFB, CFI, CFTR, CHCHD2, CHMP5, CLDN18, CLDN2, CLIC1, CLTC, CLU, CNIH4, CNOT7, COMMD10, COMMD2, COMMD9, COPA, COPS4, COPS9, COX15, COX7C, COXFA4,
CREB3, CRYZ, CSN3, CST6, CTAGE15, CTDSPL2, CTSE, CTSO, CTSS, CTSV, CXCL6, CYB561, CYB5B, CYB5R1, CYBA, CYCS, CYP2C18, CYP4F12, DBI, DCAF11, DCAF13, DCTN6, DCTPP1, DDX1, DEK,
DHFR, DLD, DNAJC25-GNG10, DNAJC8, DRG1, DUT, EEF1A1, EIF2D, EIF2S3, EIF4EBP3, EMC4, EPB41L2, ERGIC2, ERH, ESCO2, ETFA, ETFB, EXOSC1, FABP5, FAHD1, FAM107B, FAM111B, FANCI, FCGRT, FDFT1,
FEN1, FGF23, FKBP3, GABRP, GALC, GATC, GATM, GBA1, GGCT, GGT1, GHITM, GJB1, GLA, GLO1, GLRX2, GMNN, GMPPA, GNG7, GOLGA6L4, GPATCH1, GPNMB, GPR107, GPX2, GRN, GSTO1,
GSTZ1, HACD3, HAT1, HBP1, HDAC1, HERC6, HIGD1A, HLA-B, HLA-C, HLA-DMA, HLA-DMB, HLA-DQB1, HLA-DRB1, HLA-DRB3, HLA-E, HMGB2, HMGB3, HMGCL, HMGCR, HNMT, HPF1, HSBP1, HSD17B11, HSP90B1, HSPE1,
ID3, IDI1, IDNK, IER3IP1, IFI27, IFI27L2, IFI30, IFRD1, IFT43, IFT74, IGFBP3, IK, IKBKE, IL17RB, INSIG2, IPO11, IQCJ-SCHIP1, IQCK, ISCU, ISG15, ITIH2, ITM2A, IVD, KIF18A, KIF23,
KLHDC2, KPNA2, KRT23, LAPTM4A, LBR, LDHB, LIMA1, LIN9, LIPA, LMNB1, LPAR4, LRG1, LSM3, LYZ, M6PR, MAGED2, MAGT1, MAPRE2, MAT2B, MCM10, MCM2, MCM5, MCM6, MDH1, MIEN1,
MIF, MITD1, MKI67, MLEC, MMP7, MORF4L1, MORF4L2, MPC2, MRFAP1, MRPL23, MRPL27, MRPL47, MRPL48, MRPS10, MRPS22, MRPS33, MSH5, MSRB1, MTFR2, MUC20, MX1, MYDGF, NACA, NDC80, NDUFA1,
NDUFA11, NDUFA12, NDUFA2, NDUFA6, NDUFA9, NDUFAB1, NDUFB6, NDUFB9, NDUFC2, NDUFS5, NDUFV2, NECAP2, NEDD8, NME1, NME1-NME2, NME5, NOP10, NOP58, NOSIP, NSDHL, NSMCE2, NTN4, NUCB2, NUTF2, OAS1,
OAT, OAZ1, OLFM4, OS9, PAIP2, PALMD, PARK7, PARL, PARP4, PBXIP1, PCDHGB7, PCMT1, PCNA, PCYOX1, PDIA3, PDIA6, PDLIM5, PDZK1IP1, PGK1, PGRMC1, PHB1, PIGK, PIGR, PKIB, PLAU,
PLEKHB1, PLK4, PNMT, POC1B-GALNT4, POLA2, POLR2K, POP4, PPIB, PPIC, PPP5C, PPT1, PRC1, PRDX1, PRDX2, PRDX3, PRELID1, PROM2, PRRG3, PRRX1, PSAP, PSEN1, PSMA2, PSMA3, PSMA4, PSMA5,
PSMB1, PSMB3, PSMB7, PSMC1, PSMC2, PSMD14, PSMD4, PSME2, PTER, QPCT, RAB11A, RAB1B, RAC3, RAD51AP1, RARRES1, RBM8A, RBP5, RFC1, RFC4, RGPD5, RGS12, RHBDD1, RMI1, RNASE4, RNASEH2A,
RNF20, RPA2, RPL18, RPL24, RPL34, RPL35A, RPL36AL, RPL9, RPS19, RPS25, RPS26, RPS9, RRM1, RTN3, RUMY3, SAC3D1, SAT1, SCCPDH, SDCBP, SDR16C5, SEC11A, SEC61G, SERINC1, SERPINA3, SERPINA5,
SERPINB1, SERPING1, SESN1, SGK2, SGPP1, SIRT2, SKA2, SLC12A2, SLC1A1, SLC2A6, SLC30A9, SLC39A10, SLC39A11, SLC3A1, SLC44A4, SLCO1B3, SMARCA2, SMC2, SMO, SNAP23, SND1, SNRPD2, SNRPG, SP140L, SPCS2,
SPP1, SPTLC1, SPTSSA, SQLE, SRP14, ST6GALNAC1, STAT1, STMN1, STT3A, SUMO1, SUMO2, SUPT16H, TCEA3, TCN1, TFRC, THOC3, TIMM8B, TIMMDC1, TIMP2, TM4SF4, TM7SF2, TMBIM6, TMCO1, TMED2, TMED9,
TMEM132A, TMEM213, TMEM59, TMEM9, TMEM97, TMPRSS4, TMSB4X, TNFRSF11B, TNFSF10, TOP2A, TPP1, TRIQK, TSPAN1, TSPAN31, TSPAN6, TSPAN8, TTC1, TUBA1A, UBA3, UBB, UBD, UBL5, UGP2, UGT1A1, UGT1A10,
UGT1A6, UQCRC1, USH1C, VAMP8, VAV1, VMA22, VPS41, VTCN1, WLS, YWHAQ, ZBTB42, ZMAT2, ZMPSTE24, ZNF20, ZNF425, ZNF512, ZNF738, ZNF93, ZNG1B, ZNG1C, ZWILCH, ZWINT
